# detoxification of mercury ion

Organism: Gallus gallus
Source: Gene Ontology annotations
Aspect: biological process
Evidence codes: IEA electronic annotation

Any process that reduce or remove the toxicity of mercuric ion. These include transport of mercury away from sensitive areas and to compartments or complexes whose purpose is sequestration of mercury ion and/or reduction of mercury ion (Hg[II]) to metallic mercury (Hg[0]).

Genes annotated directly (1):
- PARK7 (Parkinsonism associated deglycase): involved in, IEA

Further genes annotated to more specific terms (1):
- SLC39A8 (solute carrier family 39 member 8)

Identifier: GO:0050787
Parent terms: is a detoxification of inorganic compound; part of response to mercury ion
Child terms with annotated genes: mercury ion transport (1)
